Trl (Trithorax-like)
Drosophila melanogaster, ChIP-Atlas target genes

Method: ChIP-seq peaks within 1 kb of the transcription start site, averaged over public experiments; at most 1,000 genes are listed

Genes ranked by mean peak score (1000):
Nost shot peb cpo lbe Best1 a Ten-a yuri Trf2 Dscam1 Mob2 CG13917 sbb pdm2 dnc cher tkv inv Nt5b CG11629 Naprt tmod bnl Or88a
CG12402 CG14502 Ppcs Rac2 sd pum GstE12 CG1907 RpL7-like JhI-21 CG34164 apt Plp dnr1 PH4alphaEFB Pde8 Jupiter geko dve CG3939 dome Ubqn dlg1 Ac76E NetA
Thor Indy CG4267 nub bbg unc-5 IP3K1 Hers Ntan1 Shrm fng Dsp1 CG9921 Traf4 sgg CG33144 spri FER Or71a pnt CG1090 E23 Chsy Glyp Ten-m
bun PRL-1 ORY CG46309 chrb pdm3 Galphao Ptp99A Hr3 lz c11.1 Chc ps ftz-f1 tsh Dys nkd raskol salr rols Glut4EF GEFmeso ec Nadk1a noc
CG12895 gro CG14253 eIF1A Vps39 Gpdh1 CG31523 Sfp26Ad CG13654 Pdk1 btd TfAP-2 mtTFB1 Ccdc56 CG11658 rau mirr soti fog Myc CG9932 heix CG17328 blot CG7884
elB Cad96Ca rhea trol pxb NFAT Atpalpha Rgl CG43658 numb Toll-7 cnc CG32115 caps CG13506 Reg-5 Ptx1 Snoo neur RhoL smp-30 jvl SNF4Agamma Gdh CG14441
AdamTS-A CG17646 mura mab-21 Oatp74D CG6333 CG42674 fz cic dally CG4496 fwe mrj Rcd2 CG6006 CG9399 Svil Dysb Pino rpr Larp4B Pvf1 boi Rab35 CG9171
Lim1 osa RnpS1 Pfrx fz2 Cad86C Dh44-R2 mtgo pnr lbl caup CG4259 Phs hts Grip sprt Hsp110 omd flfl CG30089 Dfd Tsp42Ea CG30159 for sog
CG4733 CenG1A MFS10 CG31038 Pdp1 CG2641 Samuel Zasp52 unc-4 HDAC6 CG9114 CG12730 fray disco mub CG12290 InR dsx-c73A dock CG3862 ck CG8034 mor Hel89B Elp6
Dic1 CG42697 Btk prage shep bab2 CG7694 grnd CG10283 mtd Mtl CG5611 CG32795 sob scyl CG34136 trbl RpL18A MESR4 edl ap Vha68-2 CG31612 step GLS
rdx CG10660 Pp2B-14D CG11883 Gbs-70E Hr39 CG7231 CG31626 KrT95D Cph alpha-Est10 CG33679 lace gem CG5644 Atg1 MYPT-75D Rgk1 Fmr1 Prp16 msps Liprin-gamma Mrp4 bi Mettl3
Con Tsp42Ef CG13252 kn KP78b KP78a Pcif1 sr jing alpha-Man-Ia tal-AA tal-3A tal-2A tal-1A Pka-R2 CG12128 Ziz l(1)G0469 M7BP Acbp1 DCP2 otk Piezo dx RpL7A
bru2 Tlk capu CG12768 Exn E5 Sema5c Hph CG14450 CG11367 CG7460 wnd nuf Hnf4 bchs olf413 egr lbm Eip75B comm2 ogre Mct1 CG14053 Fili 18w
dbo tei CG42673 Pax Mef2 Synj EcR CG32264 tou Dgk Dr 14-3-3zeta shn brk comm Gdap2 oc ktub rdgA clu Mmp2 Sirt1 DnaJ-H Tango11 Men
Pkn Moe LBR trh CG3091 tara Hsp70Ba Tm1 Eip78C mid Syn2 abd-A Rala CG13895 smid SMSr Tep2 CG2747 disco-r CG8441 CG3961 peo Smurf CG30105 CG43255
Pvf2 mars drk CG31729 exex knrl Tep3 mbl dbr Galt MP1 vir-1 CG5541 CG12744 tws mthl5 stwl CG3919 Trp1 CG1146 rho Eip74EF Ilp8 ttv baz
Hsp70Ab Hsp70Aa sqd LanA CG4612 Brca2 tapas luna sesB Bcat THADA sqz aralar1 upd2 Dap160 tacc Chpf corto GstS1 mrt danr Cka CG8036 Msp300 CG43693
Flo2 Iyd CG46439 CG33947 CG7408 vri eIF4E1 spz aop kibra Scr miple2 Hsp70Bc CG32590 hth Gsc Pcyt1 Inx2 Galphaf CG31522 CG6293 Scsalpha2 CG5151 gol Abca3
jbug CG32313 kud Zcchc7 CG32161 Hmgs Ugt302C1 CG46321 Egfr Takl2 sm Prosap mam Tet Tdg Pur-alpha Ptpmeg2 Fatp3 ko lolal trc wun srp CG42327 CG13168
toc Tep4 D wdb mei-P26 HnRNP-K be msi Nnf1a klg rtv Dlic CG46385 CG9547 CG5946 Vha44 gcm2 Moca-cyp Gfat2 CAP Hdc Hexo2 orion Fkbp14 CG46395
CG8419 kek1 Ptp10D Sfxn1-3 SLC5A11 par-1 BNIP3 Tab2 rho-6 mip40 CG6656 Ypel CG7029 Dek CG34347 CG5953 dlt alpha-Spec Cdc37 sima wit Cnx14D scb CG42663 Fen1
mwh LysB lap CG10055 fand CG6191 CG45088 Doc2 CrebA put CG43736 FASN1 mts CG46319 CG13124 dl kdn Trx2 vib CG15236 CadN Imp ZnT41F CG5455 spoon
Ssdp CG7985 eEF1alpha1 Tollo dap Pbp49 Pabp2 CG42516 Lac ham L eIF3a CG1074 CstF64 CG31224 hwt zormin Mkp3 CG7841 skl Sxl hppy btsz Lam Hel25E
CG4766 RhoGAP18B C1GalTA mfas ena CG4467 CG32645 fbp hid egh moody CG6231 MED25 Hs6st bves ITP stv mRpL43 CG30183 Stt3A Poxm CG10512 mamo fry CG10479
grp SdhA Nrx-IV CG8635 kni Meltrin para eIF3l Alh Hr4 Gs2 CG10019 Spn27A CG34310 brat CG31886 CAHbeta Targ2 ems Ser CG10365 CG17544 Dll Ip6k ct
Targ1 Rack1 mld CG1648 sws Polr1D Cat CG10011 CG8306 milt Spn42Da zfh1 BtbVII px tai Sam-S CG34033 CG17834 lin-52 CG15771 Bx CG10914 CG6287 CG31145 CG5535
Src42A scrib tow Mbs rib kay spir ATP8B CG32813 CalpA Rift foxo RPA3 Met wgn en mAChR-A Vsx2 CG9416 CG6163 wapl Rtnl1 CG8677 fru kek5
CG2246 Spn42De Abd-B RapGAP1 emp CG3829 ome p bs CG13893 mnd RhoGDI CG8004 CG12661 Vps33B Fur1 mahe CG2201 CG1806 emc Gadd45 GstE11 CG1677 Kank loco
Gpo1 tral sti CG14434 CG9674 PAN3 CG2059 CG11034 Tom CG42748 Mes2 RhoGEF2 CG6785 ImpL2 CG46460 bip1 sdk ari-1 CG43229 CG33120 CG17321 rgn Mnt grk mspo
how Ire1 Mrm2 CG2691 coro bowl Tsp42Ej CG33914 erm cnn dnt CG11791 Glut1 ush CycE cora Hip14 PolD1 Ets21C RhoGAP71E Hr38 Myd88 CAH3 CG7656 Treh
mlt aos red PDZ-GEF Dad Sema1a CG11357 kuz REPTOR CG15211 Lpin CG3638 Golgin97 MED8 CG8929 Dgp-1 bin3 aus sca wrd CG5973 CG2211 Hmbs Dora tutl
bol CG46306 CG13004 AGO1 Cln7 H15 RN-tre Hsp70Bbb Sox102F ex Bicra dco Rho1 siz hng3 eyg CG32243 cact Cyp9c1 HDAC4 CG17786 CG8180 Pez Cpr l(3)neo38
Rlb1 Ras85D Cyp6a14 jigr1 CHKov1 wake mei-W68 Hmx CG15099 cno Tl CG3788 lola Cam CG5707 Pld tio CG34370 Adgf-A2 sdt CG4278 msn Akap200 trn kek6
Cyp4e2 raw CG3842 Slc45-1 nebu pigs Ace ced-6 SK jar RyR Pde6 CG3655 pes Usp5 sba CG43051 ttk Gyg kek2 Tmem214 ckn Cdep CG5004 heph
CG15743 ctrip Hsc70-3 B4 Nelf-A CG3337 CG6126 CG31287 E(spl)m7-HLH zfh2 Fit1 Ae2 CG43341 CG31141 CG10433 osp CG14995 svp M6 Gapdh2 melt CG12071 dsx Rdh1 fzr
Rga Atu Gli grh IntS6 Rtel1 beta-Man RhoGAPp190 Ubx LanB2 pyd3 Eip63E CG42671 Pu dpp Fhos CG1998 CG32816 glec Hsp70Bb Nup153 CG9784 wb Gyc76C CG42637
Argk1 Syx1A papi eIF4G2 CG33111 faf tx glob1 CG6340 CG31710 Cyp6v1 CG33523 pico CkIIalpha-i1 CG6424 chn Nup205 wech Sod3 whd elav CG13085 Alp12 CG11686 klar
CG34002 ZnT77C Xrp1 N Ppa Pde11 Octalpha2R CG16717 CG11597 CG9663 puc Ubi-p5E CG1927 Tsp96F RpL10Ab ash2 sc polo CG11151 Vti1b Vha100-2 CG10949 Arpc2 RpS28-like CG3277
CG42709 Su(z)2 CG30289 Set8 Sema2a klu Ldh jim Atf3 Rbp6 kst Drsl6 Tpr2 Col4a1 CG3764 CG46467 Gycalpha99B CG7582 ens CG31809 esg CG2765 Ndae1 Amun Hsp22
E(spl)m3-HLH pins CG2991 Cdc14 CG6966 SPoCk Lmpt CG6051 dac sff Nf1 Sox14 TP53INP CG4456 Dif Eip93F Parg Syp CG45218 CG3097 mgl croc SppL CG13907 ptc
